Organism: Homo sapiens
Source: miEAA, miRPathDB GO Biological process mature

microRNAs (2):
hsa-miR-223-3p, hsa-miR-6740-5p

microRNA set: regulation of AMPA receptor activity
